response to reactive oxygen species
Danio rerio, Gene Ontology annotations

Any process that results in a change in state or activity of a cell or an organism (in terms of movement, secretion, enzyme production, gene expression, etc.) as a result of a reactive oxygen species stimulus. Reactive oxygen species include singlet oxygen, superoxide, and oxygen free radicals.

Identifier: GO:0000302
Synonyms: response to active oxygen species; response to AOS; response to reactive oxidative species; response to reactive oxygen intermediate; response to ROI; response to ROS
Parent terms: is a response to oxidative stress; is a response to oxygen-containing compound
Child terms with annotated genes: response to oxygen radical (7); cellular response to reactive oxygen species (8); response to hydrogen peroxide (7)
Aspect: biological process
Evidence codes: IBA biological aspect of ancestor; IEA electronic annotation

Genes annotated directly (3):
- apoda.1 (apolipoprotein Da, duplicate 1): involved in, IBA
- apoda.2 (apolipoprotein Da, duplicate 2): involved in, IBA
- rlig1 (RNA 5'-phosphate and 3'-OH ligase 1): involved in, IEA

Further genes annotated to more specific terms (15):
cat, cygb2, adprs, cry1a, sod3b, gpx1b, per2, park7, sod1, mb, cygb1, gpx1a, prdx1, per1a, romo1
